Optic Atrophy
Homo sapiens, DisGeNET, all sources

UMLS: C0029124
Class: Disease or Syndrome

Score 0.3 or more (11):
- MFN2 (mitofusin 2)
- SLC25A46 (solute carrier family 25 member 46)
- DNM1L (dynamin 1L)
- NMNAT1 (nicotinamide nucleotide adenylyltransferase 1)
- NDUFS3 (NADH:ubiquinone oxidoreductase core subunit S3)
- OPA1 (OPA1 mitochondrial dynamin like GTPase)
- TBCD (tubulin folding cofactor D)
- PIGQ (phosphatidylinositol glycan anchor biosynthesis class Q)
- ABHD12 (abhydrolase domain containing 12, lysophospholipase)
- ATAD3A (ATPase family AAA domain containing 3A)
- SLBP (stem-loop histone mRNA binding protein)

Score 0.1 to 0.3 (499):
RPL24, WFS1, OPA3, TMEM126A, NR2F1, MTRFR, POLG, NBAS, ACO2, CASK, TWNK, CISD2, ATP1A3, CACNA1A, CLN3, TIMM8A, FDXR, FXN, MT-ND1, MT-ND4, MT-ND5, NDUFS4, PRPS1, ATXN1, ATXN7,
SDHA, SPG7, UCHL1, AAAS, TCIRG1, YME1L1, OSTM1, MECR, GLRX5, MFF, SLC52A2, TIMM50, AARS1, ABCA4, ACOX1, ADAR, AGXT, AHR, AMPD2, ARL3, ARSA, ARVCF, ASPA, ATIC, RERE,
ATP6V1A, ATRX, KIF1A, AUH, BBS2, BCS1L, BRAF, BTD, CFAP410, CA2, CA4, CACNA1B, CACNA1C, CASR, CBS, CDC42, ERCC8, CLCN7, CLTC, CNGB1, CNGA1, COL4A1, COMT, COX6B1, COX8A,
COX10, COX15, CRX, VCAN, CTNNB1, DAG1, DDB2, DGUOK, DHCR7, DIAPH1, DKC1, SARDH, DNM1, DNMT1, DPYD, ECHS1, EEF1A2, EIF2B1, EPRS1, ERCC1, ERCC2, ERCC3, ERCC4, ERCC5, ERCC6,
ERF, FKTN, FGF12, FGFR3, FGFR2, FH, FTL, GABRB2, GABRD, GABRG2, GALC, GJA1, GLA, GLB1, GNA11, GNAQ, GNAS, GP1BB, GRN, GRIN2D, GUCA1B, HSD17B10, IDH3A, IDH3B, IMPDH1,
KCNA2, KCNB1, KCNC3, KIF11, KRAS, LETM1, LRP4, LRP5, MAG, MAK, MGP, MIPEP, MT-ATP6, MT-CO1, MT-CO2, MT-CO3, MT-CYB, MT-ND2, MT-ND3, MT-ND4L, MT-ND6, NR4A2, MT-TF, MT-TH, MT-TK,
MT-TL1, MT-TN, MT-TP, MT-TQ, MT-TS1, MT-TS2, MT-TV, MT-TW, MMUT, MYO5A, NAGA, NDP, NDUFA2, COXFA4, NDUFA9, NDUFA10, NDUFB8, NDUFS1, NDUFS2, NDUFV1, NDUFS8, NDUFV2, NEK2, NFIX, NRL,
NTRK2, OAT, TNFRSF11B, PAX6, PCK1, PDE6A, PDE6G, PDE6B, PDHA1, PEX1, PEX6, PEX10, PEX12, PEX13, PEX14, PIK3CA, PLP1, POU3F4, PPP3CA, PPT1, PRKAR1A, MAP2K1, MAP2K2, PSAP, PEX19,
PEX2, PEX5, RBP3, PRPH2, RFC1, RGR, RHO, RLBP1, ROM1, RP9, RP1, RP2, RPGR, RPE65, RPS6KA3, RREB1, SAG, SCN3A, SCN8A, SCO1, SDHD, SH3BP2, SKI, SLC1A2, SLC6A9,
SON, SOX5, STXBP1, SURF1, TBX1, TBCE, TGFB1, TK2, TSC1, TSC2, TUB, TULP1, HIRA, TWIST1, UFD1, USH2A, CLRN1, BEST1, NSD2, NELFA, WNT3, XPA, XPC, YWHAG, MOGS,
KAT6A, PDHX, IFT88, AP3B2, RBM10, PLA2G6, OFD1, PEX3, CNTNAP1, KCNAB2, IKBKG, ELP1, TNFSF11, GPAA1, TNFRSF11A, PEX11B, DPM1, DPM2, SYNGAP1, PROM1, SYNJ1, ST3GAL5, EIF2B4, EIF2B3, EIF2B2,
EIF2B5, PRPF4, PRPF3, LARGE1, LRAT, RAB11B, ZNHIT3, SNAP29, PLAA, RECQL4, PEX16, CYP7B1, MPDU1, SEC24C, ZNF592, SEMA3E, IFT140, FRMPD4, DHX38, WASHC5, SCO2, NR2E3, HUWE1, TSFM, BCAP31,
ALG3, TOPORS, RXYLT1, TFG, WARS2, MICU1, TUBB4A, YAP1, MERTK, SLC19A2, POMT1, PRPF8, STAMBP, EBP, PLK4, WDR4, PNPLA6, AFG3L2, CLP1, B4GAT1, POLR3A, WDR45, CHSY1, CNKSR2, FASTKD2,
TRAK1, RAB3GAP1, RAB18, RPIA, NT5C2, SNRNP200, EMC1, POGZ, PMPCA, RPGRIP1L, SZT2, ARHGEF18, CRB1, SLC39A14, ARL2BP, PDSS1, NUP62, FLRT1, PRPF6, RAB3GAP2, FSCN2, TXN2, NIPBL, NDUFAF3, PARS2,
NECAP1, PRPF31, IFT172, PTPN22, CNNM4, CYFIP2, B9D1, TUBGCP4, PCLO, CCDC22, FLVCR1, NDUFAF4, SNX10, GMPPB, GMPPA, POMT2, SCAPER, IMPG2, SOST, WDPCP, NDUFA13, TRAPPC12, TACO1, TBC1D7, TMEM216,
ACTL6B, LIPT1, RAB23, WWOX, INPP5K, ADAM22, RNF216, GTPBP2, P4HTM, AHI1, MKS1, MTPAP, DARS2, CEP55, SLC29A3, FOXRED1, POMGNT1, CHD7, PEX26, CCDC88A, NGLY1, SPATA7, VPS11, KIZ, NDUFA12,
KLHL7, RPGRIP1, GJC2, MCOLN1, SCYL1, TBC1D24, CC2D2A, KIAA1549, SLC7A14, EPG5, SLC25A19, AGBL5, TRAPPC11, PIEZO2, PRDM16, SMOC1, SEMA4A, SIL1, ARV1, KLC2, PORCN, VPS33A, MRPS34, NDUFAF5, FKRP,
FA2H, TMEM231, SRD5A3, NARS2, ZNF408, CSPP1, TCTN2, ALG13, UBA5, L2HGDH, DHDDS, PANK2, CTC1, CEP290, SLC19A3, B9D2, C19orf12, ARL6, FAM161A, ANTXR1, POMK, TMEM107, COA8, POMGNT2, WDR73,
SERAC1, COX14, TUBGCP6, UBE3B, TMEM67, NDUFAF2, CDHR1, REEP6, TOE1, NLRP3, NUS1, COX20, ISCA2, TTC8, MTFMT, MICOS13, NDUFA11, TBC1D20, ZNF513, DNAJC19, NDUFAF6, HGSNAT, B3GLCT, RDH12, B3GALNT2,
CKAP2L, KCTD7, CFAP418, VPS13B, TMTC3, ARX, FCSK, IBA57, STT3B, JMJD1C, MFSD8, NALCN, SLC13A5, SUMF1, RSPO2, EYS, HCN1, NDUFS7, CERKL, PCARE, SDHAF1, CRPPA, PRCD, PET100

Score below 0.1, mostly text-mined (58):
KIF1B, TNF, SSBP1, MFN1, RTN4IP1, ASIC1, APP, AQP4, BCL2, CACNA1F, CUX1, CYP2B6, DECR1, DMPK, ENO2, IFNB1, STMN1, LY6E, ATXN3, MOG, NFATC1, NFKB2, OAS3, OPA2, SIX6,
PLXNA2, S100B, ATXN2, PMEL, SMN1, SMN2, SNRPN, HSP90B2P, TXNRD1, NR1H2, PDXK, HSD17B6, SNURF, NOG, ITM2B, MAD2L1BP, SART3, GJB6, TPX2, SIRT1, MTO1, SND1, FIS1, SEPSECS, ATP8A2,
AARS2, OPA4, ASCC2, KNSTRN, DNM1L, OPA6, AAA1, HMSN5
